Organism: Xenopus tropicalis
Source: Gene Ontology annotations
Aspect: biological process
Evidence codes: ISS sequence or structural similarity

Genes annotated directly (1):
- agmo (alkylglycerol monooxygenase): acts upstream of or within, ISS

Further genes annotated to more specific terms (3):
agps gnpat LOC100494829

GO term: ether lipid metabolic process
The chemical reactions and pathways involving ether lipids, lipids that contain (normally) one lipid alcohol in ether linkage to one of the carbon atoms (normally C-1) of glycerol.
Identifier: GO:0046485
Synonyms: ether lipid metabolism
Parent terms: is a lipid metabolic process
Child terms with annotated genes: ether lipid biosynthetic process (3)
